microRNA set: KIRREL3-AS3
Species: Homo sapiens
Database: miEAA, NPInter mature

microRNAs (1):
hsa-miR-106a-3p
